(R)-carnitine transmembrane transport
Mus musculus, Gene Ontology annotations

The process in which (R)-carnitine is transported across a membrane.

Identifier: GO:1902270
Parent terms: is a (R)-carnitine transport; is a carnitine transmembrane transport
Aspect: biological process
Evidence codes: IBA biological aspect of ancestor; IDA direct assay; IEA electronic annotation; IMP mutant phenotype; ISO sequence orthology

Genes annotated directly (4):
- Slc22a21 (solute carrier family 22 (organic cation transporter), member 21): involved in, ISO
- Slc22a5 (solute carrier family 22 (organic cation transporter), member 5): involved in, IDA PMID:10454528; IDA PMID:10525100; IMP (has input O-acetyl-L-carnitine; has target start location blood plasma; has target end location interstitial fluid; has target end location brain; has target start location blood plasma) PMID:14595704; ISO; 1 more
- Slc22a1 (solute carrier family 22 (organic cation transporter), member 1): involved in, IDA PMID:28942964; IDA PMID:34040533
- Slc6a14 (solute carrier family 6 (neurotransmitter transporter), member 14): involved in, IDA PMID:11306651; IBA; ISO
